microRNA set: ACOT6
Species: Homo sapiens
Database: miEAA, miRTarBase mature

microRNAs (1):
hsa-miR-335-5p
